Organism: Homo sapiens
Source: Enrichr library DisGeNET
Set type: genes associated with a disease
Resource: https://www.disgenet.org

Genes (10):
- COG2 (component of oligomeric golgi complex 2)
- CTSF (cathepsin F)
- MED17 (mediator complex subunit 17)
- GALC (galactosylceramidase)
- TBP (TATA-box binding protein)
- BTD (biotinidase)
- PRKAR1B (protein kinase cAMP-dependent type I regulatory subunit beta)
- FMR1 (fragile X messenger ribonucleoprotein 1)
- TBCD (tubulin folding cofactor D)
- GLB1 (galactosidase beta 1)

Gene list: Diffuse cerebral atrophy
